PID_CMYB_PATHWAY
Rattus norvegicus, MSigDB C2, Enrichment Map gene sets

Note: members projected from human orthologs

Genes (72):
Ada, Adora2b, Anpep, Atp2b1, Bcl2, Birc3, Ca1, Casp6, Cbx4, Ccna1, Ccnb1, Ccnd1, Cd34, Cd4, Cdk6, Cdkn1a, Cdkn1b, Cdkn2a, Cebpa, Cebpb, Clta, Col1a2, Crebbp, Csf1r, Elane,
Ets1, Ets2, Gata1, Gata3, Gstm2, H2az1, Hes1, Hipk2, Hras, Hspa8, Iqgap1, Kit, Kitlg, Kras, Lect2, Lef1, Mad1l1, Maf, Map3k7, Mat2a, Mcm4, Myc, Myf6, Myod1, Nlk,
Nras, Pias3, Pim1, Ppidl1, Ppp3ca, Prtn3, Ptcra, Ptgs2, Rag2, Slc25a3, Smarca2, Snd1, Sp1, Spi1, Tab2, Tfec, Tom1, Trim28, Ube2i, Wnt1, Yeats4, Zfhx3
